Organism: Homo sapiens
Source: ChEA3 tissue library, skin
Content: genes co-expressed with the factor in samples of this tissue

Co-expressed genes (300):
RP11-234P3.4, ZNF736P3Y, MAPRE1P1, RP11-175B9.2, RP11-463C14.1, ATP5MFP1, KRT18P63, RP11-237P21.1, IMMP1LP1, RPL39P18, BP-2171C21.6, RP11-1060J15.3, NDUFS5P3, AL049758.2, KLHL2P1, GABRR1, RP11-716A19.3, RPL7P43, AC133141.1, NR2E3, ADAM11, RP3-352A20.1, REC114, NUTF2P4, RPS15AP16,
NRADDP, SULT6B1, RNF212B, NRXN3, SUMO2P5, PSD2, RP11-759F5.1, SMIM18, PDE8B, RP11-51L5.7, CTB-49A3.1, PDCD1LG2, MUTYH, TTC23L, COX4I1P1, HIGD1AP16, MIP, RP4-535B20.2, MAPK6P4, ZNF514, ASS1P4, ZNF433, WTAPP1, RP11-366M4.2, RP11-632K20.2,
TMSB4XP8, AC004231.7, DDAH1, RPL36AP10, RP11-793H13.12, KRT18P54, GSKIP, RP1-305B16.3, RP11-46H11.2, RP3-348I23.3, RPL23AP3, VIM2P, RSBN1, RP11-848D3.4, TUBB3P1, RPL18AP8, CTD-2302E22.1, STAC, RP11-484D2.3, OBSCN-AS1, OR7A19P, RPL7P53, SLC67A1-AS, TRMT112P3, NALCN,
AP000619.6, PGBD3, ASAH2B, RP11-463D19.2, HDGFP1, SHLD2, AMACR, RPS15AP10, RP11-414C16.1, MTRR, MAGOH3P, TUBA3C, AC125232.1, PRR13P5, ZNF28, C3orf62, RP11-177A2.5, RP11-2J18.1, ELL2, CABYR, AL358113.1, RP11-136G2.1, ZFP90, C1orf198, PPIAP26,
ARK2N, SMCO1, PRH1, PIGM, RPL21P112, RBM45, ZNF781, PPIEL, ZKSCAN5, HSFY3P, POU5F2, PPIAP25, ZPBP2, FAM110B, SETD4, RPL17P17, RP4-592A1.2, RP11-415I12.1, SPIN2B, RP11-730A19.9, RP11-1042B17.1, RPL34P6, CFAP263, ESF1, RP1-241P17.4,
CTD-3138B18.4, NEDD1, RP4-800G7.1, ZNF71, JKAMP, ZNF554, OFD1P7Y, RP11-490D19.8, FANK1, RP11-574F21.3, CXorf38, SIGLEC16, ING2, AL355480.3, WBP1LP2, HMGN2P41, XXCOS-LUCA11.5, TRPC6, UPK2, RP1-146I3.1, ACTN4P1, ZNF709, CFAP96, ARF4P3, RPL21P109,
TAFA5, LY6G6E, RP11-80I15.1, RPL32P29, HNRNPCP2, AC006026.1, RPSAP67, GS1-542M4.3, AC015977.5, RP1-223H12.5, RBFA, SLC25A38, RP11-40G16.1, NEURL2, GS1-124K5.12, RPL7P45, TXNDC9, NUDT13, RP11-296E7.1, ABC7-42404400C24.1, CEP135, RPL21P13, ZNF300, RP11-756P10.3, RP5-890O15.3,
DZIP1L, GPATCH2, RP11-1094M14.7, REXO4, H3P44, SPAG11B, NDUFS1, APC, EEF1AKMT3, MTERF1, CISH, TTC1, PPCS, MAK, ATP6V1D, RP3-454G6.2, RP11-927P21.9, CDAN1, CENPL, GOLGA2P9, ACTG1P24, SLC33A1, CTC-273B12.7, CTD-2213F21.1, RPL21P40,
SHLD2P3, ASGR2, THUMPD2, MID2, BATF3, YWHAQP6, RNF41, ENAH, RNF25, GOPC, RP11-462B18.1, RPL35P9, ANKRD65, SUMO2P1, FGF14, SH3RF1, AF224669.3, ZNF681, GARRE1, TXNP6, PDK1, RP11-215A21.2, AC073476.1, ARHGAP18, RP11-480N24.4,
TMEM39B, SPATA24, RP11-270C12.3, PKD2, FAHD1, UBE2NL, PMS2P10, RP11-530A18.1, FN3KRP, RP11-21M7.2, RPL34P27, IFT81, AL356585.1, AL356585.2, RP4-778K6.1, METTL15, MT1F, AC092651.1, AC007881.4, TXNP3, GON7, PET117, GOLGA8IP, USP48, CTD-2184D3.1,
BMS1P16, RP11-61N20.3, PSMB10, TYRO3P, RPS14P8, FKBP3, SUOX, TUBB8P7, RP11-51L5.5, UBE2CP1, METTL3, RRAGB, PRMT3, RP11-274E7.2, RPL36P16, ARV1, AP000687.1, RDH10, RPS7P10, AC094019.4, WAPL, TMEM39A, SLC25A4, TICAM2, HNRNPCL1,
CTDP1, RP11-109N23.5, GS1-114I9.3, MED23, RP1-261D10.1, RPS4XP20, RP11-400K9.2, RP11-552F3.12, KIAA0586, BTN2A2, STYK1, RP11-33A14.3, RP11-389O22.5, STARD4, RP11-383G6.4, GAPDHP59, NPIPA3, BUD31, ELOBP1, NIPSNAP3A, RFLNB, RPL17P33, GLIPR1L1, CIPC, RP11-98J23.2

Transcription factor: FOXR1 (forkhead box R1)
